GO term: co-transcriptional lncRNA 3' end processing, cleavage and polyadenylation pathway
Species: Macaca mulatta
Database: Gene Ontology annotations
Description: Any process involved in transcription termination-coupled 3' processing of RNA polymerase II lncRNA transcripts by the 3' end cleavage and addition of a poly(A) tail.
Identifier: GO:0180034
Parent terms: is a co-transcriptional RNA 3'-end processing, cleavage and polyadenylation pathway; is a lncRNA processing
Aspect: biological process
Evidence codes: IEA electronic annotation

Genes annotated directly (1):
- ZCCHC8 (zinc finger CCHC-type containing 8): involved in, IEA
